Organism: Homo sapiens
Source: TransmiR v3, ChIP-seq

Level 1: binding at a predicted promoter (19):
- hsa-mir-99b
- hsa-mir-3188
- hsa-mir-1276
- hsa-mir-26b
- hsa-mir-12133
- hsa-mir-7854
- hsa-mir-6717
- hsa-mir-4515
- hsa-mir-6504
- hsa-mir-212
- hsa-let-7e
- hsa-mir-125a
- hsa-mir-132
- hsa-mir-612
- hsa-mir-10523
- hsa-mir-1268b
- hsa-mir-6719
- hsa-mir-12135
- hsa-mir-641

Level 2: binding at a promoter supported by high-throughput data (14):
hsa-mir-149, hsa-mir-135b, hsa-mir-4669, hsa-mir-378d-2, hsa-mir-607, hsa-mir-3684, hsa-mir-5001, hsa-mir-548s, hsa-mir-6810, hsa-mir-4295, hsa-mir-6892, hsa-mir-1305, hsa-mir-6882, hsa-mir-3119-2

Transcription factor: LDB2 (LIM domain binding 2)
